GO term: secretion
Species: Canis lupus familiaris
Database: Gene Ontology annotations
Description: The controlled release of a substance by a cell or a tissue.
Identifier: GO:0046903
Parent terms: is a transport
Child terms with annotated genes: histamine secretion (2); peptide secretion (17); body fluid secretion (17); canalicular bile acid transport (1); icosanoid secretion (18); secretion by cell (206); secretion by tissue (12); acid secretion (9)
Aspect: biological process
Evidence codes: IEA electronic annotation

Genes annotated directly (2):
- FBLN5 (fibulin 5): involved in, IEA
- UNC13D (unc-13 homolog D): involved in, IEA

Further genes annotated to more specific terms (246):
PTPRN, AQP1, SYCN, STXBP3, HNF1B, COPS5, FGF10, SLC51B, NKD2, ZP4, ERBB4, SNAPIN, RAB3IL1, NHERF1, GHRL, HPS6, ABCB4, FOXB1, MIA2, WLS, A0A8I3N425, OXTR, DOC2B, RCN3, SLC26A7,
RAB31, MTTP, UNC13C, NOS2, LIN7B, SV2A, SCN11A, RAB13, AGR2, CLEC19A, A0A8I3NW76, A0A8I3NXN9, SYNGR1, LOC489080, EXOC3, STEAP2, GRP, FCER1G, CCL8, PLA2G2C, PROCA1, RAB10, LOC100686869, STX4, STXBP1,
DRD3, COPG1, KCNQ1, OTOF, SYN3, EDN1, SNCG, LOC102152274, FURIN, EXOC7, PPFIA3, RAB11FIP2, STXBP6, PCSK6, SYT12, EXOC4, WASHC1, GSDMD, RIMS1, SYT1, ZBTB7B, HNF1A, SYT7, UNC13A, CKLF,
CADPS, A0A8I3RTL1, SYT11, EXOC2, MAFA, RAB3A, A0A8I3PV60, TVP23B, CHRM3, LIN7A, EXOC1, PLA2G12A, TVP23A, STX3, RAB12, KCNMA1, SNCA, TMEM79, SNAP25, STX19, NIBAN2, GPR15LG, NFKBIZ, A0A8I3NNM4, PRF1,
MON1A, SLC18A2, VAMP8, PLA2G1B, KIT, VIP, SYT4, SLC4A9, NAPA, RPH3A, A0A8I3S4Q3, SNAP29, FFAR4, NMUR2, CPLX2, DOC2A, A0A8I3RYX2, RIMS2, RAB26, SYT8, RAB44, SYNGR3, PLA2G12B, SYTL1, STX11,
SYTL4, EXOC8, CAVIN1, MIA3, GNAQ, SYTL2, TANGO6, DRD4, SYT3, ABCA1, DRD2, GJA1, LIN7C, EXOC6, RAB25, VAMP7, ARFGAP3, LEP, PLA2G2E, A0A8I3NK35, SYTL3, CORO1A, CSN2, WNK4, APOLD1,
STXBP5, SYTL5, EDNRB, EXOC3L2, RAB11FIP5, PLA2G3, SNAP47, PRKACA, PLA2G5, NAGPA, SCAMP1, SDF4, A0A8I3PYU7, INHBA, SYNGR4, TANGO2, GHRH, STX17, GPLD1, PLA2G2D, MYH9, NR4A3, EQTN, EXOC5, STX2,
RIMS3, SCAMP5, ANXA3, FGG, PORCN, RAB1A, CPLX3, TRAF3IP2, RIMS4, COPG2, RAB3IP, PLA2G10, TRAPPC11, RPH3AL, SYT13, RAB27A, STX1A, PRSS12, SCAMP3, SYN2, CPLX4, SLC30A8, SYNGR2, RAB11FIP1, STXBP5L,
SLC51A, SYT6, SYT10, PRICKLE1, A0A8I3NAH0, SCAMP2, UNC13B, SYT2, CHRM5, SVBP, EXOC3L4, STX1B, WIPF3, CADPS2, RAB11A, SYK, A0A8I3QS10, CPLX1, EXOC6B, ERP29, SLC38A3, RAB40B, SYN1, TMED10, ARL8B,
CSN3, RAB15, ABCB11, CCR1, CRHBP, STXBP2, WASHC3, TMEM167A, PLA2G2F, PLEK, CCL3, EXOC3L1, CHRM1, CRLF1, HRH2, TNFAIP2, ACE, TSPAN18, GNAI1, SNAP23, SYT5
